mammary gland bud formation (GO:0060615)
Homo sapiens, miEAA, GO Annotations indirect mature

microRNAs (4):
hsa-miR-125b-5p hsa-miR-186-5p hsa-miR-1-3p hsa-miR-19b-1-5p
